Disease: renin induced hypertension
Species: Homo sapiens
Database: DisGeNET, all sources
UMLS: C0597854
Class: Disease or Syndrome

Score below 0.1, mostly text-mined (11):
AGT ADRA1A ADRA2B BRS3 EDNRA GPR42 SSTR4 LPAR2 CXCR6 SUCNR1 ACKR3
